Diseases of mitotic cell cycle
Homo sapiens, Harmonizome dataset Reactome Pathways 2024

Link: https://reactome.org/PathwayBrowser/#/R-HSA-9675126
Set type: pathway
Association: protein-pathway associations from curated pathways
Measurement: association by literature curation

Genes (38):
ANAPC1 ANAPC10 ANAPC11 ANAPC15 ANAPC16 ANAPC2 ANAPC4 ANAPC5 ANAPC7 ATRX CCND1 CCND2 CCND3 CCNE1 CCNE2 CDC16 CDC23 CDC26 CDC27 CDK2 CDK4 CDK6 CDKN1A CDKN1B CDKN1C
DAXX E2F1 E2F2 E2F3 FZR1 RB1 SKP2 TFDP1 TFDP2 UBE2C UBE2D1 UBE2E1 UBE2S
